GTF2IRD2 (GTF2I repeat domain containing 2)
Homo sapiens, ChEA3 tissue library, heart

Content: genes co-expressed with the factor in samples of this tissue

Co-expressed genes (300):
DNTTIP2, SLC25A45, ZNF169, MTRNR2L5, CD226, HNF1A, AC005336.5, ZNF69, UBE3D, PTMAP5, C1orf210, FTH1P11, PTMAP2, SLC22A2, KCNH1, ATF7IP2, MTCO1P53, KIAA0513, TAL1, ZNF814, IRF2, ANKRD40, CENPO, ZNF764, CGRRF1,
FAM110A, USP49, ST6GAL2, WDR55, FLAD1, ZFPM2, PCYT1B, VPS37C, SAMHD1, ANKRD13C, RPF2, SP3, METTL13, SFSWAP, ATF1, SAP30BP, ARHGAP26, ADAMTSL2, NUAK2, PDS5A, RAB3A, GGA3, SRD5A3, RUFY1, RAB35,
RNF123, CDT1, XRN1, PPA2, HEXIM1, SPTLC1, CD68, BAIAP2L1, UBE2V2, TXLNA, DRG1, POLD1, PMM2, ANKHD1, ARFGAP2, FXYD5, XPO5, DGCR2, SRSF1, PTGS1, AC113404.1, MAP3K5, ZMIZ1, SPPL2A, RBM8A,
KDM3A, ANKRD28, SRSF4, PEX26, MCM5, FTH1P10, RP11-10O17.1, LCOR, MED13, ZNF264, TRIM73, B4GALT5, ELMOD3, ISOC1, ZNF555, ACOX1, UNC80, XPNPEP3, NUMB, IFT22, MTURN, LA16C-431H6.6, LARP4B, CFAP68, RIMKLA,
MTND1P10, HCAR1, RP11-551L14.4, SLC1A6, LPAL2, ZNF8, FHIP1A, MLKL, FBXL20, MKNK1, RIOK3, AHI1, AP4S1, LRCH3, GLB1, SCLY, AC004813.1, WDR73, ZNF808, RP11-570L14.1, CEACAM22P, PSPN, AC069368.3, CSF3R, CCDC66,
GNE, CDC20B, CARF, FAM131A, STMND1, POU2AF1, FUT6, ATAD3C, ACTR3C, PRAM1, CAMK2D, PSMG4, ELOVL7, ARL5C, ZNF157, PTH2R, ARHGAP42P5, WBP2NL, BLOC1S6, PDZD9, MARVELD3, ZNF626, WTAPP1, OR51E2, NDST4,
TTL, ATP6V0CP1, RP4-675G8.3, PHOX2B, RP13-644M16.4, OR10J8P, RP11-618I10.4, ZNF679, USP17L6P, PSG11, RP11-339A11.1, LRRC69, RP11-561N12.6, STK32A, RP11-546B8.3, CTB-23I7.3, LILRA2, MAGEA11, MSNP1, NPM1P24, RP11-10G12.2, RUNDC3A, ZSCAN2, SIRPB1, TMEM52B,
RP11-80H5.5, ZNF200, H2BC26, SPDYE3, TNFAIP8, MYO5C, GPR63, C10orf67, RASGRP3, SFTPB, SDSL, RP11-849H4.2, RP11-480I12.9, GATAD1, SLC4A1, SPN, UNKL, MTG2, ZNF506, BRME1, MISO1, ZNF767P, GPR65, NPHS2, HENMT1,
FRS3, PPP4R2, NKAP, ALKBH2, IRAK1BP1, GCC2, AFG2A, OGFR, NARF, BMERB1, ZNHIT3, AVL9, PKHD1L1, RPE, PALB2, NDUFS6, IFT56, ZBTB7B, ZNF468, ITGB2, WDR26, ETNK2, DEMA1, SLC25A23, SPRYD4,
ZCCHC8, SLC39A4, GIMAP1, RSBN1L, NGLY1, ATPAF2, RPAIN, CERS5, SEH1L, PSMA6, ANKRD42, CAMK1, CREBBP, OGFRL1, CDAN1, HUS1, PIK3CD, IGHVII-30-43, OSBPL10, DDX23, MX1, TVP23C, GLUL, SLIT2, ARHGAP22,
U2AF2, PARP8, NANS, RNASET2, NOL11, GAREM1, ZNF471, MXD4, MOSPD2, SNX11, RALGAPA1, SHPRH, POMT2, COX11, TSLIG1, GSE1, ADIPOR1, CD6, VGLL4, ZNF813, SEMA6B, HLA-F, GNAI3, AC131263.1, VPS13B,
NOPCHAP1, NEDD4, TOR3A, PPP1R26P4, TYRO3, C5AR2, MEGF9, PCNX4, AC073657.1, KAT14, SMARCE1, EHBP1L1, NECTIN4-AS1, KIAA0586, TROAP, CHMP1B, CCNB3P1, LRMDA, MTRNR2L6, AC005086.2, DYDC1, TMEM41B, AC004824.1, AC004824.2, TGFB1
